microRNA set: GO0000786 nucleosome
Species: Homo sapiens
Database: miEAA, miRWalk GO mature

microRNAs (88):
- hsa-let-7a-5p
- hsa-let-7b-5p
- hsa-let-7d-5p
- hsa-let-7e-5p
- hsa-let-7g-3p
- hsa-miR-1-3p
- hsa-miR-100-5p
- hsa-miR-103a-3p
- hsa-miR-1180-3p
- hsa-miR-1236-3p
- hsa-miR-125b-5p
- hsa-miR-129-5p
- hsa-miR-1292-5p
- hsa-miR-1301-3p
- hsa-miR-138-5p
- hsa-miR-148b-3p
- hsa-miR-155-5p
- hsa-miR-15a-5p
- hsa-miR-16-5p
- hsa-miR-17-3p
- hsa-miR-17-5p
- hsa-miR-181a-5p
- hsa-miR-181b-5p
- hsa-miR-186-5p
- hsa-miR-18a-3p
- hsa-miR-192-5p
- hsa-miR-193b-3p
- hsa-miR-196a-5p
- hsa-miR-197-3p
- hsa-miR-204-5p
- hsa-miR-21-5p
- hsa-miR-215-5p
- hsa-miR-22-3p
- hsa-miR-221-3p
- hsa-miR-222-3p
- hsa-miR-23b-3p
- hsa-miR-24-3p
- hsa-miR-25-3p
- hsa-miR-26b-5p
- hsa-miR-27b-3p
- hsa-miR-296-3p
- hsa-miR-29b-3p
- hsa-miR-30a-5p
- hsa-miR-31-5p
- hsa-miR-3140-3p
- hsa-miR-3176
- hsa-miR-32-5p
- hsa-miR-320a-3p
- hsa-miR-320b
- hsa-miR-324-3p
- hsa-miR-324-5p
- hsa-miR-328-3p
- hsa-miR-330-3p
- hsa-miR-331-3p
- hsa-miR-335-5p
- hsa-miR-340-5p
- hsa-miR-34a-5p
- hsa-miR-3615
- hsa-miR-378a-3p
- hsa-miR-421
- hsa-miR-423-3p
- hsa-miR-423-5p
- hsa-miR-424-5p
- hsa-miR-425-5p
- hsa-miR-455-3p
- hsa-miR-484
- hsa-miR-504-5p
- hsa-miR-505-3p
- hsa-miR-590-3p
- hsa-miR-615-3p
- hsa-miR-625-5p
- hsa-miR-629-5p
- hsa-miR-652-3p
- hsa-miR-7-5p
- hsa-miR-744-5p
- hsa-miR-760
- hsa-miR-769-3p
- hsa-miR-769-5p
- hsa-miR-877-3p
- hsa-miR-877-5p
- hsa-miR-92a-3p
- hsa-miR-92b-3p
- hsa-miR-92b-5p
- hsa-miR-93-3p
- hsa-miR-93-5p
- hsa-miR-98-5p
- hsa-miR-99b-3p
- hsa-miR-99b-5p
